Gene list: Mitral valve prolapse familial autosomal dominant
Species: Homo sapiens
Database: Enrichr library Rare Diseases AutoRIF ARCHS4 Predictions
Set type: genes associated with a disease
Resource: https://amp.pharm.mssm.edu/geneshot/

Genes (200):
SEC61A1, TMEM184B, ATN1, CLIC4, NFE2L1, TEAD1, PXDN, MRGPRF, EVC, CRIM1, MARVELD1, SMTN, NDST1, LAMC1, COL16A1, PDGFRB, SBF1, POFUT2, RRBP1, DDR2, ZC3H7B, SHC1, SKI, MINK1, MYL9,
CTIF, PLOD1, SCARF2, SELENON, HDLBP, CD81, NCOR2, DVL3, ADCY6, MFGE8, RAB11FIP5, LOXL1, COL1A2, ADGRA2, TLN1, ADAMTS7, SH3PXD2A, LTBP3, SDF4, COL1A1, ANKRD52, CD248, CD151, LRP10, DKK3,
SERPINH1, GAS6, HEG1, MAP4, TAOK2, ANXA6, PCOLCE, APP, SNX33, LAMB1, LOX, GPC1, FRMD6, SORBS3, LZTS2, CNOT12, MYOF, FLNA, AFAP1, CDC42EP1, ACTN4, ARHGEF17, ZCCHC24, LOXL2, PARVA,
CALD1, SSC5D, COL5A1, LTBP1, COL18A1, PKD1P1, SLC12A4, LAMA4, FN1, MICAL2, RHBDF1, SPTAN1, ITGB5, TNS2, TRAM2, NUCB1, ADD1, TIMP2, CHPF2, COL12A1, SPARC, NID2, MXRA8, SCAF1, COL4A2,
ADAMTS12, FBLN2, BGN, CAVIN1, TPM4, RP11-958N24.1, INF2, HTRA1, TAGLN, ATP2B4, SH3PXD2B, TTYH3, EXT1, MEGF8, LAMB2, AKT1, MMP14, KIRREL1, PPP1R12C, KANK2, MYO1C, DAPK3, MXRA5, EHD2, PLXNB2,
INPPL1, PRRX1, FBN1, SLC39A7, CHPF, COL6A1, DAB2IP, COL6A3, MYH9, NID1, ADAM33, NFATC4, ITGA11, CCDC80, BCAR1, FKBP9, TRIO, PTK7, FBLN5, CKAP4, EMILIN1, MPRIP, NTN4, CDH11, ZSWIM8,
CREB3L1, GNA11, EFEMP2, PHLDB1, ITGB1, ECE1, NIBAN2, COL3A1, PIP5K1C, FKBP10, PLXNA1, BMP1, COL6A2, NFIX, SYDE1, MRC2, CDC42BPB, TNRC18, MMP2, BCL9L, COL5A2, SH3BP4, GPR107, ARHGAP35, IGFBP4,
ADAMTS2, PDLIM7, JCAD, FSTL1, VASN, LRP1, LTBP2, NOTCH2, ACTN1, NBL1, RCN3, AEBP1, SLC39A13, ZBTB47, THBS2, CIC, ZNF469, CCN2, LASP1, TSPAN9, P3H3, CHD3, CYTH3, LMNA, ABL1
